Organism: Homo sapiens
Source: EHMN, ConsensusPathDB

Genes (53):
- ABCA1 (ATP binding cassette subfamily A member 1)
- ABCB11 (ATP binding cassette subfamily B member 11)
- ABCC3 (ATP binding cassette subfamily C member 3)
- ACAA1 (acetyl-CoA acyltransferase 1)
- ACOT1 (acyl-CoA thioesterase 1)
- ACOT2 (acyl-CoA thioesterase 2)
- ACOT4 (acyl-CoA thioesterase 4)
- ACOT6 (acyl-CoA thioesterase 6)
- ACOT7 (acyl-CoA thioesterase 7)
- ACOT8 (acyl-CoA thioesterase 8)
- ACOX1 (acyl-CoA oxidase 1)
- ACOX2 (acyl-CoA oxidase 2)
- ACOX3 (acyl-CoA oxidase 3, pristanoyl)
- ADHFE1 (alcohol dehydrogenase iron containing 1)
- AKR1D1 (aldo-keto reductase family 1 member D1)
- ALDH1B1 (aldehyde dehydrogenase 1 family member B1)
- ALDH2 (aldehyde dehydrogenase 2 family member)
- ALDH3A1 (aldehyde dehydrogenase 3 family member A1)
- ALDH3A2 (aldehyde dehydrogenase 3 family member A2)
- ALDH7A1 (aldehyde dehydrogenase 7 family member A1)
- ALDH9A1 (aldehyde dehydrogenase 9 family member A1)
- BAAT (bile acid-CoA:amino acid N-acyltransferase)
- CYP27A1 (cytochrome P450 family 27 subfamily A member 1)
- CYP3A4 (cytochrome P450 family 3 subfamily A member 4)
- CYP7A1 (cytochrome P450 family 7 subfamily A member 1)
- CYP7B1 (cytochrome P450 family 7 subfamily B member 1)
- CYP8B1 (cytochrome P450 family 8 subfamily B member 1)
- DBI (diazepam binding inhibitor, acyl-CoA binding protein)
- EHHADH (enoyl-CoA hydratase and 3-hydroxyacyl CoA dehydrogenase)
- HSD3B1 (hydroxy-delta-5-steroid dehydrogenase, 3 beta- and steroid delta-isomerase 1)
- HSD3B2 (hydroxy-delta-5-steroid dehydrogenase, 3 beta- and steroid delta-isomerase 2)
- SCP2 (sterol carrier protein 2)
- SLC10A1 (solute carrier family 10 member 1)
- SLC10A2 (solute carrier family 10 member 2)
- SLC27A2 (solute carrier family 27 member 2)
- SLC27A5 (solute carrier family 27 member 5)
- SLC32A1 (solute carrier family 32 member 1)
- SLC36A1 (solute carrier family 36 member 1)
- SLC38A1 (solute carrier family 38 member 1)
- SLC38A2 (solute carrier family 38 member 2)
- SLC38A4 (solute carrier family 38 member 4)
- SLC6A14 (solute carrier family 6 member 14)
- SLC6A6 (solute carrier family 6 member 6)
- SLCO1A2 (solute carrier organic anion transporter family member 1A2)
- SLCO1B1 (solute carrier organic anion transporter family member 1B1)
- SLCO1B3 (solute carrier organic anion transporter family member 1B3)
- SLCO4A1 (solute carrier organic anion transporter family member 4A1)
- SOAT1 (sterol O-acyltransferase 1)
- SOAT2 (sterol O-acyltransferase 2)
- SRD5A1 (steroid 5 alpha-reductase 1)
- SRD5A2 (steroid 5 alpha-reductase 2)
- SRD5A3 (steroid 5 alpha-reductase 3)
- STARD3 (StAR related lipid transfer domain containing 3)

Pathway: Bile acid biosynthesis
